Organism: Bos taurus
Source: Gene Ontology annotations
Aspect: molecular function
Evidence codes: EXP inferred from experiment; IEA electronic annotation

Genes annotated directly (1):
- CYB5R3 (cytochrome b5 reductase 3): enables, EXP PMID:1370824; IEA

Genes annotated directly: enables, IEA (4):
CYB5R2, CYB5R1, CYB5R4, CYB5R5

GO term: cytochrome-b5 reductase activity, acting on NADH
Catalysis of the reaction: 2 Fe(III)-[cytochrome b5] + NADH = 2 Fe(II)-[cytochrome b5] + NAD+ + H+.
Identifier: GO:0090524
Parent terms: is a cytochrome-b5 reductase activity, acting on NAD(P)H
